COL4A3BP
Homo sapiens, Harmonizome dataset Pathway Commons Protein-Protein Interactions

collagen, type IV, alpha 3 (Goodpasture antigen) binding protein. This gene encodes a kinase that specifically phosphorylates the N-terminal region of the non-collagenous domain of the alpha 3 chain of type IV collagen, known as the Goodpasture antigen. Goodpasture disease is the result of an autoimmune response directed at this antigen. One isoform of this protein is also involved in ceramide intracellular transport. Three transcript variants encoding different isoforms have been found for this gene. [provided by RefSeq, Jul 2008] (NCBI Entrez Gene Database, 10087)

Link: http://www.ncbi.nlm.nih.gov/gene/10087
Set type: interacting protein
Association: protein-protein associations from low-throughput or high-throughput protein-protein interaction data
Measurement: association by data aggregation

Genes (42):
- KIF5B (kinesin family member 5B)
- SMPD4 (sphingomyelin phosphodiesterase 4)
- CLASP2 (cytoplasmic linker associated protein 2)
- RTN4 (reticulon 4)
- UTRN (utrophin)
- MARK1 (microtubule affinity regulating kinase 1)
- PMPCA (peptidase, mitochondrial processing subunit alpha)
- MARK3 (microtubule affinity regulating kinase 3)
- RTN3 (reticulon 3)
- OSBP (oxysterol binding protein)
- DEGS1 (delta 4-desaturase, sphingolipid 1)
- VAPA (VAMP associated protein A)
- PRKD1 (protein kinase D1)
- VAPB (VAMP associated protein B and C)
- DTNA (dystrobrevin alpha)
- CBS (cystathionine beta-synthase)
- NAP1L5 (nucleosome assembly protein 1 like 5)
- SNTB2 (syntrophin beta 2)
- PRKCI (protein kinase C iota)
- UBC (ubiquitin C)
- COL4A3 (collagen type IV alpha 3 chain)
- PRKAR1A (protein kinase cAMP-dependent type I regulatory subunit alpha)
- MARK2 (microtubule affinity regulating kinase 2)
- C11orf58 (chromosome 11 open reading frame 58)
- GPRASP1 (G protein-coupled receptor associated sorting protein 1)
- PNMA2 (PNMA family member 2)
- PARP2 (poly(ADP-ribose) polymerase 2)
- PACSIN2 (protein kinase C and casein kinase substrate in neurons 2)
- FTL (ferritin light chain)
- ITGB3BP (integrin subunit beta 3 binding protein)
- PPM1L (protein phosphatase, Mg2+/Mn2+ dependent 1L)
- PPP2R5C (protein phosphatase 2 regulatory subunit B'gamma)
- FUCA1 (alpha-L-fucosidase 1)
- UTP18 (UTP18 small subunit processome component)
- KIF13B (kinesin family member 13B)
- POM121 (POM121 transmembrane nucleoporin)
- ARHGEF2 (Rho/Rac guanine nucleotide exchange factor 2)
- PHLPP1 (PH domain and leucine rich repeat protein phosphatase 1)
- TGM2 (transglutaminase 2)
- CSNK1G2 (casein kinase 1 gamma 2)
- CEP85L (centrosomal protein 85L)
- YWHAH (tyrosine 3-monooxygenase/tryptophan 5-monooxygenase activation protein eta)
